# cytoplasmic side of late endosome membrane (GO:0098560)

Organism: Mus musculus
Source: miEAA, GO Annotations indirect mature

microRNAs (3):
- mmu-miR-124-3p
- mmu-miR-15a-5p
- mmu-miR-34b-5p
